Organism: Rattus norvegicus
Source: Rat Genome Database disease ontology annotations
Evidence codes: IEP expression pattern; IMP mutant phenotype; ISO sequence orthology

Genes annotated directly (18):
- Vdr (vitamin D receptor): ISO from GAD PMID:15118671
- Apoa4 (apolipoprotein A4): ISO PMID:16372267
- Cx3cr1 (C-X3-C motif chemokine receptor 1): IEP PMID:21224760
- Htr2a (5-hydroxytryptamine receptor 2A): treatment, IEP PMID:25584948
- Tnfrsf1b (TNF receptor superfamily member 1B): ISO PMID:21057386
- Kmt2d (lysine methyltransferase 2D): severity, ISO PMID:32599142
- Hif1a (hypoxia inducible factor 1 subunit alpha): severity, ISO PMID:33455530
- Cx3cl1 (C-X3-C motif chemokine ligand 1): IEP PMID:21224760
- Il33 (interleukin 33): IEP PMID:29329586
- Mir223 (microRNA 223): disease progression, ISO PMID:28460630
- Col11a1 (collagen type XI alpha 1 chain): ISO from CTD PMID:17999364
- Il1rl1 (interleukin 1 receptor-like 1): IEP PMID:29329586
- Tnf (tumor necrosis factor): IEP PMID:24826482
- Akt1 (AKT serine/threonine kinase 1): disease progression, ISO PMID:21590431
- Igf1 (insulin-like growth factor 1): IMP PMID:21037532
- Gc (vitamin D binding protein): ISO PMID:16868893
- Ctsl (cathepsin L): IEP PMID:15758467
- Bdnf (brain-derived neurotrophic factor): IEP PMID:14615047

Disease: Intervertebral Disc Displacement
An INTERVERTEBRAL DISC in which the NUCLEUS PULPOSUS has protruded through surrounding ANNULUS FIBROSUS. This occurs most frequently in the lower lumbar region.
Identifier: DOID:9006086
Synonyms: Disk Prolapse; Disk Prolapses; Herniated Disc; Herniated Discs; Herniated Disk; Herniated Disks
Parent terms: is a spinal disease; is a Intervertebral Disc Disease
